short estrous cycle
Mus musculus, Mouse Genome Informatics, Mammalian Phenotype annotations of single-gene genotypes

decrease in the length of the estrous cycle

Identifier: MP:0009007
Synonyms: decreased estrous cycle duration; short estrus cycle; short oestrous cycle
Parent terms: is a abnormal estrous cycle

Genes whose perturbation gives this phenotype (5):
- Cbs (cystathionine beta-synthase): Cbs<tm1Unc>/Cbs<tm1Unc> PMID:16984962
- Gnrh1 (gonadotropin releasing hormone 1): Gnrh1<tm1.1Hjn>/Gnrh1<tm1.1Hjn> PMID:21368045
- Gpr3 (G-protein coupled receptor 3): Gpr3<tm1Cled>/Gpr3<tm1Cled> PMID:15956199
- Nos3 (nitric oxide synthase 3, endothelial cell): Nos3<tm1Plh>/Nos3<tm1Plh> PMID:10534440
- Prl (prolactin): Prl<tm1Hmn>/Prl<tm1Hmn> PMID:9384572
